TRIM29 (Homo sapiens): relations recorded in curated interaction databases

TRIM29 interacts with ACTL6A (BioGRID) [PMID 26095369]; ACTL8 (IntAct/BioGRID) [PMID 26496610]; ACTN3 (IntAct/BioGRID) [PMID 32296183]; AGPAT1 (BioGRID) [PMID 33961781]; ALDH1B1 (BioGRID) [PMID 35831314]; ANK2 (IntAct) [PMID 26496610]; ANKS1A (BioGRID) [PMID 32296183]; ANXA9 (BioGRID) [PMID 33961781]; ATM (BioGRID) [PMID 26095369]; AXIN1 (IntAct) [PMID 19249679]; BASP1 (BioGRID) [PMID 26381412]; BCAR1 (BioGRID) [PMID 33001583]; BOD1L1 (IntAct/BioGRID) [PMID 26496610]; BRCA1 (BioGRID) [PMID 26095369]; BRCA2 (BioGRID) [PMID 26095369]; BTF3 (BioGRID) [PMID 33644029]; BTRC (BioGRID) [PMID 36199071]; C18orf21 (BioGRID) [PMID 33961781]; C1QBP (BioGRID) [PMID 26381412]; CAD (IntAct/BioGRID) [PMID 26496610]; CAPZA2 (BioGRID) [PMID 33961781]; CARD9 (IntAct/BioGRID) [PMID 25416956]; CCDC57 (IntAct/BioGRID) [PMID 32296183]; CCDC82 (IntAct/BioGRID) [PMID 28514442, 33961781]; CCNYL1 (IntAct/BioGRID) [PMID 28514442, 33961781].
TRIM29 interacts with CCR1 (BioGRID) [PMID 33961781]; CDC34 (BioGRID) [PMID 27695001]; CDH1 (BioGRID) [PMID 25468996]; CDK15 (IntAct/BioGRID) [PMID 28514442, 33961781]; CEP70 (IntAct/BioGRID) [PMID 16189514, 25416956, 31515488]; CERS3 (BioGRID) [PMID 33961781]; CFTR (IntAct/BioGRID) [PMID 26618866, 31324722]; CHCHD3 (IntAct/BioGRID) [PMID 26496610]; CLTA (IntAct/BioGRID) [PMID 26496610]; CPLX3 (IntAct/BioGRID) [PMID 28514442, 33961781]; CRACR2A (IntAct/BioGRID) [PMID 16189514]; CXorf66 (BioGRID) [PMID 33961781]; DCTN1 (IntAct/BioGRID) [PMID 26496610]; DDX19B (IntAct/BioGRID) [PMID 26186194, 28514442]; DISC1 (IntAct/BioGRID) [PMID 32296183]; DMAP1 (BioGRID) [PMID 26095369]; DMRT1 (IntAct/BioGRID) [PMID 20211142]; DVL2 (IntAct/BioGRID) [PMID 19249679, 24469230]; E2F6 (BioGRID) [PMID 33961781]; EEF1A1 (BioGRID) [PMID 26381412]; EGFR (IntAct) [PMID 15657067]; EP400 (BioGRID) [PMID 26095369]; FAM98B (BioGRID) [PMID 35831314]; FANCD2 (BioGRID) [PMID 31180492]; FBF1 (BioGRID) [PMID 16189514].
TRIM29 interacts with FBXL19 (IntAct/BioGRID) [PMID 20211142]; FBXL4 (IntAct/BioGRID) [PMID 28514442, 33961781]; FBXO3 (BioGRID) [PMID 33961781]; FCF1 (IntAct/BioGRID) [PMID 28514442, 33961781]; FDPS (BioGRID) [PMID 35831314]; FNDC5 (BioGRID) [PMID 33961781]; FOXD4 (IntAct/BioGRID) [PMID 25609649]; FOXN3 (BioGRID) [PMID 33961781]; FXR2 (IntAct/BioGRID) [PMID 16189514]; GATA1 (IntAct/BioGRID) [PMID 20211142]; GCC1 (IntAct/BioGRID) [PMID 16189514]; GDF5 (BioGRID) [PMID 33961781]; GLS (BioGRID) [PMID 35831314]; GOLGA2 (IntAct/BioGRID) [PMID 16189514, 21516116, 25416956]; GOT1 (BioGRID) [PMID 33961781]; GSK3B (IntAct) [PMID 19249679]; GTF2E1 (IntAct/BioGRID) [PMID 20211142]; GUCY1A1 (BioGRID) [PMID 33961781]; H1-10 (BioGRID) [PMID 26381412]; H1-2 (BioGRID) [PMID 26381412]; H2AC11 (BioGRID) [PMID 26381412]; H2AC13 (BioGRID) [PMID 26381412]; H2AC15 (BioGRID) [PMID 26381412]; H2AC16 (BioGRID) [PMID 26381412]; H2AC17 (BioGRID) [PMID 26381412].
TRIM29 interacts with H2AX (BioGRID) [PMID 26095369]; H2BC10 (BioGRID) [PMID 26381412]; H2BC4 (BioGRID) [PMID 26381412]; H2BC6 (BioGRID) [PMID 26381412]; H2BC7 (BioGRID) [PMID 26381412]; H2BC8 (BioGRID) [PMID 26381412]; H3C1 (BioGRID) [PMID 26095369]; H3C10 (BioGRID) [PMID 26095369]; H3C11 (BioGRID) [PMID 26095369]; H3C12 (BioGRID) [PMID 26095369]; H3C2 (BioGRID) [PMID 26095369]; H3C3 (BioGRID) [PMID 26095369]; H3C4 (BioGRID) [PMID 26095369]; H3C6 (BioGRID) [PMID 26095369]; H3C7 (BioGRID) [PMID 26095369]; H3C8 (BioGRID) [PMID 26095369]; H4C1 (BioGRID) [PMID 26095369, 26381412]; H4C11 (BioGRID) [PMID 26095369, 26381412]; H4C12 (BioGRID) [PMID 26095369, 26381412]; H4C13 (BioGRID) [PMID 26095369, 26381412]; H4C14 (BioGRID) [PMID 26095369, 26381412]; H4C15 (BioGRID) [PMID 26095369, 26381412]; H4C16 (BioGRID) [PMID 26095369, 26381412]; H4C2 (BioGRID) [PMID 26095369, 26381412]; H4C3 (BioGRID) [PMID 26095369, 26381412].
TRIM29 interacts with H4C4 (BioGRID) [PMID 26095369, 26381412]; H4C5 (BioGRID) [PMID 26095369, 26381412]; H4C6 (BioGRID) [PMID 26095369, 26381412]; H4C8 (BioGRID) [PMID 26095369, 26381412]; H4C9 (BioGRID) [PMID 26095369, 26381412]; HCLS1 (IntAct/BioGRID) [PMID 20211142]; HCN1 (BioGRID) [PMID 33961781]; HDAC2 (BioGRID) [PMID 30737378]; HDAC9 (BioGRID) [PMID 20947501]; HINT1 (IntAct) [PMID 7644499]; HMGA1 (BioGRID) [PMID 26381412]; HNRNPU (BioGRID) [PMID 26381412]; HSPA1A (BioGRID) [PMID 26381412]; HSPA1B (BioGRID) [PMID 26381412]; HSPA5 (BioGRID) [PMID 26381412]; HSPA7 (BioGRID) [PMID 26381412]; IFIT5 (BioGRID) [PMID 35831314]; IFNA4 (BioGRID) [PMID 33961781]; IKBKG (IntAct/BioGRID) [PMID 20211142, 27695001]; IL31RA (IntAct/BioGRID) [PMID 28514442, 33961781]; IRS1 (BioGRID) [PMID 35831314]; JAKMIP2 (IntAct/BioGRID) [PMID 16189514]; KAT5 (BioGRID) [PMID 21463657]; KDELR2 (BioGRID) [PMID 33961781]; KHDC4 (IntAct/BioGRID) [PMID 28514442, 33961781].
TRIM29 interacts with KIF14 (BioGRID) [PMID 31586073]; KIF20A (BioGRID) [PMID 31586073]; KIF3A (IntAct/BioGRID) [PMID 28514442, 33961781]; KLHL11 (BioGRID) [PMID 33961781]; KLHL13 (IntAct/BioGRID) [PMID 26496610]; KRT35 (IntAct/BioGRID) [PMID 32296183]; KRT5 (IntAct) [PMID 37671092]; LOXL2 (BioGRID) [PMID 31409639]; LRCH1 (BioGRID) [PMID 33961781]; LRWD1 (BioGRID) [PMID 31160578]; LZTS2 (IntAct/BioGRID) [PMID 16189514, 25416956]; MAD1L1 (IntAct/BioGRID) [PMID 16189514, 25416956, 32296183]; MAP3K7 (BioGRID) [PMID 31270148]; MAPKAPK2 (BioGRID) [PMID 24469230]; MARCKS (BioGRID) [PMID 26381412]; MAS1 (BioGRID) [PMID 33961781]; MBNL1 (BioGRID) [PMID 33961781]; MDC1 (BioGRID) [PMID 26095369]; MED7 (IntAct/BioGRID) [PMID 20211142]; MID2 (BioGRID) [PMID 11331580]; MLH1 (IntAct/BioGRID) [PMID 16189514, 26095369]; MOV10 (BioGRID) [PMID 22658674]; MRE11 (BioGRID) [PMID 26095369]; MSH2 (BioGRID) [PMID 26095369]; MSH3 (BioGRID) [PMID 26095369].
TRIM29 interacts with MSH6 (BioGRID) [PMID 26095369]; MTUS2 (IntAct/BioGRID) [PMID 32296183]; MYO15B (BioGRID) [PMID 16189514]; NBN (BioGRID) [PMID 26095369]; NFKBID (IntAct/BioGRID) [PMID 32296183]; NHLRC2 (BioGRID) [PMID 31594818]; NKAIN3 (BioGRID) [PMID 33961781]; NPSR1 (BioGRID) [PMID 33961781]; NRSN1 (BioGRID) [PMID 33961781]; NUP50 (BioGRID) [PMID 35831314]; NXF1 (BioGRID) [PMID 22658674]; OAZ3 (IntAct/BioGRID) [PMID 28514442, 33961781]; OR2A4 (BioGRID) [PMID 33961781]; P2RX6 (BioGRID) [PMID 33961781]; PAPSS1 (BioGRID) [PMID 35831314]; PARP1 (IntAct/BioGRID) [PMID 20211142, 26381412]; PCYT2 (BioGRID) [PMID 35831314]; PEMT (BioGRID) [PMID 33961781]; PHB2 (BioGRID) [PMID 26381412]; PHF11 (BioGRID) [PMID 33961781]; PHF8 (BioGRID) [PMID 33961781]; PIGT (BioGRID) [PMID 33961781]; PINK1 (BioGRID) [PMID 33961781]; PKN3 (IntAct/BioGRID) [PMID 26496610]; PLD5 (BioGRID) [PMID 33961781].
TRIM29 interacts with PMS2 (BioGRID) [PMID 26095369]; PMVK (BioGRID) [PMID 35831314]; POGLUT1 (BioGRID) [PMID 35831314]; POLR2D (IntAct/BioGRID) [PMID 20211142]; POLR2E (IntAct/BioGRID) [PMID 20211142]; PPP2R2B (BioGRID) [PMID 33961781]; PRICKLE3 (IntAct/BioGRID) [PMID 20211142]; PRKDC (BioGRID) [PMID 26095369]; PRXL2A (BioGRID) [PMID 33961781]; PTDSS1 (BioGRID) [PMID 33961781]; PTPN6 (BioGRID) [PMID 35831314]; RAB11A (BioGRID) [PMID 33961781]; RAB32 (IntAct/BioGRID) [PMID 26496610]; RAD50 (BioGRID) [PMID 26095369]; RBM24 (IntAct/BioGRID) [PMID 26186194, 28514442, 33961781]; RFC1 (BioGRID) [PMID 26095369]; RFC2 (BioGRID) [PMID 26095369]; RFC3 (BioGRID) [PMID 26095369]; RFC4 (BioGRID) [PMID 26095369]; RFC5 (BioGRID) [PMID 26095369]; RIPPLY3 (BioGRID) [PMID 33961781]; RNF8 (BioGRID) [PMID 26381412]; RPL13 (BioGRID) [PMID 26381412]; RPL26 (BioGRID) [PMID 26381412]; RPS10 (BioGRID) [PMID 26381412].
TRIM29 interacts with RPS18 (BioGRID) [PMID 26381412]; RPS19 (BioGRID) [PMID 26381412]; RPS4X (BioGRID) [PMID 26381412]; RUVBL1 (BioGRID) [PMID 26095369]; RUVBL2 (BioGRID) [PMID 26095369, 26381412]; SACS (IntAct/BioGRID) [PMID 26496610]; SARAF (BioGRID) [PMID 33961781]; SEC13 (BioGRID) [PMID 35831314]; SEC16A (IntAct/BioGRID) [PMID 26496610]; SERBP1 (BioGRID) [PMID 26381412]; SHOX2 (IntAct/BioGRID) [PMID 20211142]; SLC37A4 (BioGRID) [PMID 33961781]; SLC6A1 (BioGRID) [PMID 33961781]; SMAD9 (BIND/IntAct/BioGRID) [PMID 15231748]; SMC1A (BioGRID) [PMID 26095369]; SMC2 (BioGRID) [PMID 26095369]; SMC3 (BioGRID) [PMID 26095369]; SMC4 (BioGRID) [PMID 26095369]; SNAPC1 (IntAct/BioGRID) [PMID 20211142]; SOX2 (BioGRID) [PMID 34732716]; SP100 (IntAct/BioGRID) [PMID 20211142]; SRRT (BioGRID) [PMID 33961781]; SSBP2 (BioGRID) [PMID 33961781]; SSUH2 (BioGRID) [PMID 33961781]; ST6GALNAC6 (BioGRID) [PMID 33961781].
TRIM29 interacts with STX17 (BioGRID) [PMID 33961781]; SUSD3 (IntAct/BioGRID) [PMID 26186194, 28514442, 33961781]; SYNE1 (BioGRID) [PMID 26496610]; SYNE2 (BioGRID) [PMID 26496610]; TAB1 (BioGRID) [PMID 31270148]; TAB2 (BioGRID) [PMID 31270148]; TAX1BP3 (IntAct/BioGRID) [PMID 20211142]; TBC1D22B (IntAct/BioGRID) [PMID 28514442, 33961781]; TIFAB (IntAct) [PMID 32101751]; TRAF6 (BioGRID) [PMID 31270148]; TRIM11 (BioGRID) [PMID 11331580]; TRIM23 (IntAct/BioGRID) [PMID 11331580, 25416956, 31515488]; TRIM27 (IntAct/BioGRID) [PMID 11331580, 20211142, 26496610]; TRIP6 (IntAct/BioGRID) [PMID 25416956]; TSGA10 (IntAct/BioGRID) [PMID 16189514]; TUBB (IntAct/BioGRID) [PMID 26496610]; TXNRD2 (BioGRID) [PMID 35831314]; UBE2C (BioGRID) [PMID 27695001]; UBE2E1 (BioGRID) [PMID 27695001]; UBE2I (IntAct/BioGRID) [PMID 16189514]; VIM (BioGRID) [PMID 26381412]; XPO1 (BioGRID) [PMID 26673895]; YBX3 (BioGRID) [PMID 26381412]; ZBTB38 (BioGRID) [PMID 29490077]; ZC3HC1 (BioGRID) [PMID 33961781].
TRIM29 interacts with ZMAT4 (IntAct/BioGRID) [PMID 28514442, 33961781]; ZRANB1 (BioGRID) [PMID 35944360]; ZSCAN20 (IntAct/BioGRID) [PMID 26186194, 28514442, 33961781].